# HP_NEVUS

Organism: Homo sapiens
Source: MSigDB 2026.2.Hs, Human Phenotype Ontology

Nevus. A nevus is a type of hamartoma that is a circumscribed stable malformation of the skin. [https://orcid.org/0000-0002-0736-9199]

Members (162):
ACD, ACTB, AKT1, ALK, ALX4, ARL6IP6, ASXL1, ASXL2, BAP1, BAZ1B, BLOC1S5, BRAF, BUD23, CAMK2A, CBL, CDC42, CDH11, CDH3, CDK10, CDK13, CDK4, CDKN1C, CDKN2A, CDKN2B, CHRNA7,
CHRNG, CLIP2, COL7A1, CYP26C1, DDB2, DIS3L2, DNAJC30, DUT, DVL1, DVL3, EDEM3, EED, EIF4H, ELN, ERCC2, ERCC3, ERCC4, ERCC5, EZH2, FBN1, FGFR1, FGFR2, FGFR3, FKBP10, FKBP6,
FLCN, FOCAD, FRA10AC1, FZD2, GNA11, GNAQ, GTF2I, GTF2IRD1, GTF2IRD2, H1-4, H19, H4C5, HDAC8, HEATR3, HEPACAM, HEXB, HPS1, HRAS, IFNG, IFT140, IGF2, KCNQ1, KCNQ1OT1, KRAS, KRT14,
KRT5, LBR, LEMD3, LIMK1, LZTR1, MAD1L1, MAP2K1, MAP2K2, MC1R, MED25, METTL27, MGMT, MITF, MRAS, MSL3, MYH3, NCF1, NEK9, NFIX, NRAS, NSDHL, NXN, OCA2, PCGF2, PDE11A,
PDE4D, PIGH, PIK3CA, PLP1, POLR1A, POT1, PPP2R5C, PRDM10, PRKAR1A, PTCH1, PTCH2, PTEN, PTPN11, PUF60, PUS3, RAD51, RAF1, RASA2, RBM28, RBM8A, RFC2, RIT1, ROR2, RRAS, RRAS2,
SETBP1, SLC25A24, SLC26A2, SLC45A2, SMC3, SMO, SOS1, SOS2, SOX5, SPINK5, SPRED2, SPTBN1, SPTSSA, STK11, STX1A, SUFU, SUZ12, TAF4, TASP1, TBL2, TERF2IP, TERT, TGFB3, TMEM270, TNFRSF11A,
TNFRSF11B, TP63, TRIM37, TSC1, TSC2, TYR, TYRP1, VPS37D, WNT5A, XPA, XPC, ZEB2

Exact source: HP:0003764
